U251 Cytosol C3 30609389
Homo sapiens, Enrichr library SubCell BarCode

Set type: proteins located in a subcellular compartment
Resource: http://www.subcellbarcode.org/

Genes (30):
ABCF3, RASSF2, ARHGAP18, SCYL2, CAMKK2, DIAPH2, DRC9, ATG2B, CC2D1A, MAP3K2, UBL5, WWC1, TBC1D16, LRRC40, SPATA2L, SIK3, EEF1AKMT1, ANKS1A, JOSD2, SEC13, ARHGEF37, RIPK1, RPS6KA1, ZC3H12A, TICAM1,
NEK6, PKN1, GLCCI1, MOB3A, ARFGAP2
